Disease: visual impairment and progressive phthisis bulbi
Species: Homo sapiens
Database: Alliance of Genome Resources disease annotations
Description: An eye disease that is characterized by poor vision at birth, with development of bilateral phthisis by adulthood and that has material basis in homozygous mutation in the MARK3 gene on chromosome 14q3.
Identifier: DOID:0070356
Synonyms: MARK3-RELATED CONDITION; VIPB
Parent terms: is a autosomal recessive disease; is a Vision Disorders
Evidence codes: IAGP association of genotype and phenotype; IEA electronic annotation

Associated genes (4):
- MARK2 (microtubule affinity regulating kinase 2): implicated via orthology, IEA based on par-1 (Dme)
- MARK3 (microtubule affinity regulating kinase 3): implicated via orthology, IEA based on par-1 (Dme) | implicated, IAGP
- MARK4 (microtubule affinity regulating kinase 4): implicated via orthology, IEA based on par-1 (Dme)
- MARK1 (microtubule affinity regulating kinase 1): implicated via orthology, IEA based on par-1 (Dme)
